Compound: NSC 780521
Species: Homo sapiens
Database: Probes & Drugs

Targets (4):
- NOX1 (NADPH oxidase 1): inhibitor; biochemical pActivity 5.99
- CYBB (cytochrome b-245 beta chain): inhibitor; biochemical pActivity 5.98
- NOX5 (NADPH oxidase 5): inhibitor; biochemical pActivity 6.64
- DUOX2 (dual oxidase 2): inhibitor; biochemical pActivity 6.11
